GO term: negative regulation of hydrogen peroxide biosynthetic process
Species: Homo sapiens
Database: Gene Ontology annotations
Description: Any process that decreases the rate, frequency or extent of hydrogen peroxide biosynthesis. The chemical reactions and pathways resulting in the formation of hydrogen peroxide (H2O2), a potentially harmful byproduct of aerobic cellular respiration which can cause damage to DNA.
Identifier: GO:0010730
Synonyms: negative regulation of hydrogen peroxide biosynthesis
Parent terms: is a negative regulation of hydrogen peroxide metabolic process; is a regulation of hydrogen peroxide biosynthetic process; is a negative regulation of reactive oxygen species biosynthetic process
Regulates: negatively regulates hydrogen peroxide biosynthetic process
Aspect: biological process
Evidence codes: IDA direct assay; IEA electronic annotation; ISS sequence or structural similarity

Genes annotated directly (3):
- FYN (FYN proto-oncogene, Src family tyrosine kinase): involved in, IEA; ISS (has input NOX4; occurs in cardiac muscle cell; occurs in mitochondrion; has input NOX4; occurs in cardiac muscle cell) PMID:27525436
- MPV17L (MPV17 mitochondrial inner membrane protein like): involved in, IDA PMID:22306510
- STAT3 (signal transducer and activator of transcription 3): involved in, IEA
